Organism: Drosophila melanogaster
Source: Alliance of Genome Resources disease annotations
Evidence codes: IEA electronic annotation

Associated genes (2):
- CG9701 (uncharacterized protein): implicated via orthology, IEA based on KL (Hsa), Kl (Mmu)
- Pgant9 (Polypeptide N-Acetylgalactosaminyltransferase 9): implicated via orthology, IEA based on GALNT3 (Hsa), Galnt3 (Mmu)

Disease: hyperphosphatemic familial tumoral calcinosis
A calcinosis characterized by autosomal recessive inheritance of elevated blood calcium levels and calcium phosphate crystals in cutaneous and subcutaneous tissues that has material basis in mutation in the GALNT3 gene, the FGF23 gene, or the KL gene.
Identifier: DOID:0111063
Synonyms: cortical hyperostosis with hyperphosphatemia; familial hyperphosphatemic tumoral calcinosis/hyperphosphatemic hyperostosis syndrome; familial Teutschlaender disease; HFTC; HHS; hypercalcemic tumoral calcinosis
Parent terms: is a hyperphosphatemia; is a autosomal recessive disease; is a calcinosis; is a inherited metabolic disorder
